# Macacine alphaherpesvirus 1 DNA polymerase processivity subunit (gene: UL42)

Organism: Homo sapiens
Source: Enrichr library Virus-Host PPI P-HIPSTer 2020
Set type: human proteins that interact, or are predicted to interact, with a virus or viral protein
Resource: http://phipster.org/

Genes (22):
- B2M (beta-2-microglobulin)
- BAG3 (BAG cochaperone 3)
- CD8A (CD8 subunit alpha)
- CSNK2A1 (casein kinase 2 alpha 1)
- DIAPH1 (diaphanous related formin 1)
- FN1 (fibronectin 1)
- GRB2 (growth factor receptor bound protein 2)
- SFN (stratifin)
- SRC (SRC proto-oncogene, non-receptor tyrosine kinase)
- SRPK2 (SRSF protein kinase 2)
- STAT1 (signal transducer and activator of transcription 1)
- STAT3 (signal transducer and activator of transcription 3)
- TARS1 (threonyl-tRNA synthetase 1)
- TERF1 (telomeric repeat binding factor 1)
- UBC (ubiquitin C)
- VARS1 (valyl-tRNA synthetase 1)
- YWHAB (tyrosine 3-monooxygenase/tryptophan 5-monooxygenase activation protein beta)
- YWHAE (tyrosine 3-monooxygenase/tryptophan 5-monooxygenase activation protein epsilon)
- YWHAG (tyrosine 3-monooxygenase/tryptophan 5-monooxygenase activation protein gamma)
- YWHAH (tyrosine 3-monooxygenase/tryptophan 5-monooxygenase activation protein eta)
- YWHAQ (tyrosine 3-monooxygenase/tryptophan 5-monooxygenase activation protein theta)
- YWHAZ (tyrosine 3-monooxygenase/tryptophan 5-monooxygenase activation protein zeta)
